GO term: regulation of establishment of endothelial barrier
Species: Homo sapiens
Database: Gene Ontology annotations
Description: Any process that modulates the frequency, rate or extent of establishment of endothelial barrier.
Identifier: GO:1903140
Parent terms: is a regulation of endothelial cell development
Regulates: regulates establishment of endothelial barrier
Child terms with annotated genes: negative regulation of establishment of endothelial barrier (3); positive regulation of establishment of endothelial barrier (6)
Aspect: biological process
Evidence codes: IDA direct assay; IEA electronic annotation; IGI genetic interaction; IMP mutant phenotype; ISS sequence or structural similarity

Genes annotated directly (9):
- IKBKB (inhibitor of nuclear factor kappa B kinase subunit beta): involved in, IMP (occurs in microvascular endothelial cell) PMID:25816133
- IL1B (interleukin 1 beta): involved in, IDA PMID:25816133
- PLCB1 (phospholipase C beta 1): involved in, IEA
- ROCK1 (Rho associated coiled-coil containing protein kinase 1): involved in, IGI with ROCK2 (occurs in microvascular endothelial cell) PMID:25816133; IMP (occurs in microvascular endothelial cell; causally upstream of regulation of establishment of endothelial barrier; happens during canonical NF-kappaB signal transduction; has input CLDN5) PMID:25816133; IEA
- ROCK2 (Rho associated coiled-coil containing protein kinase 2): involved in, IGI with ROCK1 (occurs in microvascular endothelial cell) PMID:25816133; IMP (occurs in microvascular endothelial cell; causally upstream of regulation of establishment of endothelial barrier; happens during canonical NF-kappaB signal transduction; has input CLDN5) PMID:25816133; IEA
- TNF (tumor necrosis factor): involved in, IDA PMID:25816133
- TNFRSF1A (TNF receptor superfamily member 1A): involved in, IMP (occurs in microvascular endothelial cell) PMID:25816133
- VCL (vinculin): involved in, IDA (occurs in lung endothelial cell) PMID:26923917
- ZDHHC21 (zDHHC palmitoyltransferase 21): involved in, ISS; IEA

Shown not to apply (1):
- PPP1R12A (protein phosphatase 1 regulatory subunit 12A): involved in, IMP PMID:25816133

Further genes annotated to more specific terms (9):
ADD1, CDH5, CLDN5, F11R, PROC, RHOB, S1PR2, S1PR3, VEGFA
